# negative regulation of forebrain neuron differentiation (GO:2000978)

Organism: Homo sapiens
Source: miEAA, GO Annotations indirect mature

microRNAs (56):
- hsa-miR-379-3p
- hsa-miR-340-5p
- hsa-miR-520g-3p
- hsa-miR-93-5p
- hsa-miR-491-3p
- hsa-miR-502-3p
- hsa-miR-888-5p
- hsa-miR-3609
- hsa-miR-195-3p
- hsa-miR-186-5p
- hsa-miR-4524a-3p
- hsa-let-7b-5p
- hsa-miR-6792-5p
- hsa-miR-765
- hsa-miR-524-5p
- hsa-miR-199b-5p
- hsa-miR-3973
- hsa-miR-142-5p
- hsa-miR-222-3p
- hsa-miR-139-3p
- hsa-miR-526b-3p
- hsa-miR-23a-3p
- hsa-miR-411-3p
- hsa-miR-4670-3p
- hsa-miR-568
- hsa-miR-106a-5p
- hsa-miR-16-2-3p
- hsa-miR-20b-5p
- hsa-miR-5010-3p
- hsa-miR-4802-3p
- hsa-miR-4804-3p
- hsa-miR-2113
- hsa-miR-410-3p
- hsa-miR-383-3p
- hsa-miR-4495
- hsa-miR-9-3p
- hsa-miR-5590-3p
- hsa-miR-17-5p
- hsa-miR-595
- hsa-miR-9-5p
- hsa-miR-3133
- hsa-miR-380-3p
- hsa-miR-96-3p
- hsa-miR-5694
- hsa-miR-501-3p
- hsa-miR-92a-3p
- hsa-miR-4796-3p
- hsa-miR-106b-5p
- hsa-miR-381-5p
- hsa-miR-520h
- hsa-miR-548ah-5p
- hsa-miR-4263
- hsa-miR-20a-5p
- hsa-miR-6079
- hsa-miR-519d-3p
- hsa-miR-296-3p
